microRNA: gga-miR-6563-3p
Species: Gallus gallus
Database: miRDB v6.0
Method: targets predicted by MirTarget, scored from 50 to 100; a score above 80 is most likely real

Predicted targets, score 80 to 90 (30):
- ACTN2 (actinin alpha 2)
- ARB2A (ARB2 cotranscriptional regulator A)
- C1QA (complement C1q A chain)
- C3orf18 (C3orf18 homolog)
- CLCN4 (chloride voltage-gated channel 4)
- DCBLD2 (discoidin, CUB and LCCL domain containing 2)
- DGKQ (diacylglycerol kinase theta)
- FBXO41 (F-box protein 41)
- FSHR (follicle stimulating hormone receptor)
- GAREM1 (GRB2 associated regulator of MAPK1 subtype 1)
- IFT27 (intraflagellar transport 27)
- IGDCC3 (immunoglobulin superfamily DCC subclass member 3)
- KDM2B (lysine demethylase 2B)
- KIAA1841 (KIAA1841)
- LOC101751545 (cyclin-dependent kinase inhibitor 1-like)
- LRRTM3 (leucine rich repeat transmembrane neuronal 3)
- MIS18A (MIS18 kinetochore protein A)
- MYH9 (myosin, heavy chain 9, non-muscle)
- NCOR1 (nuclear receptor corepressor 1)
- PHF21A (PHD finger protein 21A)
- PLPP3 (phospholipid phosphatase 3)
- RC3H1 (ring finger and CCCH-type domains 1)
- RPRD1B (regulation of nuclear pre-mRNA domain containing 1B)
- SEC62 (SEC62 homolog, preprotein translocation factor)
- SLC31A1 (solute carrier family 31 member 1)
- TFAP2A (transcription factor AP-2 alpha)
- UHRF1BP1L (UHRF1 binding protein 1 like)
- UQCRB (ubiquinol-cytochrome c reductase binding protein)
- VAV3 (vav 3 guanine nucleotide exchange factor)
- WWC3 (WWC family member 3)

Predicted targets, score 90 to 100 (7):
- ADIPOQ (adiponectin, C1Q and collagen domain containing)
- ARF4 (ADP ribosylation factor 4)
- CBP7F1 (corneous beta protein family 7 subfamily F member 1)
- NRP1 (neuropilin 1)
- SYNRG (synergin gamma)
- THRB (thyroid hormone receptor beta)
- TRABD2B (TraB domain containing 2B)

Transcript models since retired from RefSeq, score 80 or more (36):
XM_004936508, XM_015274891, XM_015275846, XM_015278701, XM_015280086, XM_015281323, XM_015281325, XM_015281326, XM_015282080, XM_015282465, XM_015282466, XM_015282608, XM_015282781, XM_015282782, XM_015285377, XM_015285552, XM_015288097, XM_015289489, XM_015290532, XM_015290534, XM_015290535, XM_015290536, XM_015290537, XM_015290538, XM_015290539,
XM_015290540, XM_015290541, XM_015292778, XM_015293232, XM_015293355, XM_015296049, XM_015299519, XM_015299788, XM_414379, XM_414415, XM_421655
